Organism: Xenopus laevis
Source: Gene Ontology annotations
Aspect: cellular component
Evidence codes: IEA electronic annotation

Genes annotated directly: part of, IEA (12):
crebbp.L crebbp.S ep300.L ep300.S epc1.S epc2.S kansl1.S kansl1l.L kansl2.L kansl2.S meaf6.L meaf6.S

Further genes annotated to more specific terms (37):
- tada2a.L (transcriptional adaptor 2A L homeolog)
- supt7l.S (SPT7 like, STAGA complex gamma subunit)
- kat7.L
- epc2.L (enhancer of polycomb homolog 2 L homeolog)
- tada2b.L (transcriptional adaptor 2B L homeolog)
- taf12.S (TATA-box binding protein associated factor 12 S homeolog)
- taf6.L (TATA-box binding protein associated factor 6 L homeolog)
- mbtd1.L (mbt domain containing 1 L homeolog)
- msl2.S (MSL complex subunit 2 S homeolog)
- tada1.L (transcriptional adaptor 1 L homeolog)
- taf12.L (TATA-box binding protein associated factor 12 L homeolog)
- zzz3.L (zinc finger, ZZ-type containing 3 L homeolog)
- eny2.S (enhancer of yellow 2 homolog S homeolog)
- ing3.S (inhibitor of growth family member 3 S homeolog)
- supt7l.L (SPT7 like, STAGA complex gamma subunit)
- supt3h.L (SPT3 homolog, SAGA and STAGA complex component L homeolog)
- ing3.L (inhibitor of growth family member 3 L homeolog)
- msl2.L (MSL complex subunit 2 L homeolog)
- msl1.L (male-specific lethal 1 homolog L homeolog)
- mrgbp.L (MRG/MORF4L binding protein L homeolog)
- dr1.S (down-regulator of transcription 1 S homeolog)
- eny2.L (enhancer of yellow 2 homolog L homeolog)
- kansl3.L (KAT8 regulatory NSL complex subunit 3 L homeolog)
- dr1.L (down-regulator of transcription 1 L homeolog)
- supt20h.L (SPT20 homolog, SAGA complex component L homeolog)
- yeats2.L (YEATS domain containing 2 L homeolog)
- kat14.L
- atxn7l3.S (ataxin 7-like 3 S homeolog)
- sgf29.S (SAGA complex associated factor 29 S homeolog)
- ep400.L (E1A binding protein p400 L homeolog)
- dmap1.L (DNA methyltransferase 1 associated protein 1 L homeolog)
- tada2b.S (transcriptional adaptor 2B S homeolog)
- zzz3.S (zinc finger, ZZ-type containing 3 S homeolog)
- atxn7l3.L (ataxin 7-like 3 L homeolog)
- msl1.S (male-specific lethal 1 homolog S homeolog)
- supt20h.S (SPT20 homolog, SAGA complex component S homeolog)
- taf6l.S (TATA-box binding protein associated factor 6 like S homeolog)

GO term: histone acetyltransferase complex
A protein complex that possesses histone acetyltransferase activity.
Identifier: GO:0000123
Synonyms: histone acetylase complex
Parent terms: is a protein acetyltransferase complex; part of chromatin
Child terms with annotated genes: SAGA-type complex (24); H3 histone acetyltransferase complex (3); H4 histone acetyltransferase complex (18)
